Organism: Homo sapiens
Source: Harmonizome dataset GO Biological Process Annotations
Set type: biological process
Association: gene-biological process associations from curated gene annotations
Measurement: association by literature curation

Genes (12):
- CNTNAP2 (contactin associated protein 2)
- TAL2 (TAL bHLH transcription factor 2)
- GBX2 (gastrulation brain homeobox 2)
- OLIG2 (oligodendrocyte transcription factor 2)
- SMO (smoothened, frizzled class receptor)
- OGDH (oxoglutarate dehydrogenase)
- UQCRQ (ubiquinol-cytochrome c reductase complex III subunit VII)
- NCOR1 (nuclear receptor corepressor 1)
- SLC6A4 (solute carrier family 6 member 4)
- FOXB1 (forkhead box B1)
- SHH (sonic hedgehog signaling molecule)
- LRP6 (LDL receptor related protein 6)

Gene list: thalamus development
The process in which the thalamus changes over time, from its initial formation to its mature state. (Gene Ontology, GO_0021794)
Link: http://amigo.geneontology.org/amigo/term/GO:0021794
